# PTBP3

Organism: Homo sapiens
Source: miEAA, NPInter mature

microRNAs (10):
hsa-miR-1229-3p, hsa-miR-181a-3p, hsa-miR-181b-5p, hsa-miR-181c-3p, hsa-miR-181d-5p, hsa-miR-29a-3p, hsa-miR-29b-2-5p, hsa-miR-29c-3p, hsa-miR-324-3p, hsa-miR-4262
